THAP2 (THAP domain containing 2)
Homo sapiens, ChEA3 tissue library, breast

Content: genes co-expressed with the factor in samples of this tissue

Co-expressed genes (300):
FAM166AP9, RP3-358H7.1, RP11-586K12.5, AC006499.4, BPIFC, IGHV3-57, RP11-726G23.11, TUBBP8, RP11-485B17.9, OR2T1, RP11-272J7.6, IGKV1OR2-3, HMGA1P7, GAPDHP49, MAGEA7P, OR51C4P, RP4-775D17.1, TMEFF2, OR51A9P, CTD-3051L14.13, SNAI1P1, CSH1, RP4-659I19.1, HMHB1, TRAV22,
ECEL1P1, RPL35P9, AC092570.3, CSH2, RP11-537I16.2, RP11-745K9.2, APOL5, NANOS2, RP11-282M16.1, OR51A6P, AC006499.5, RP11-145A3.4, RP11-615J4.4, ZYG11AP1, DPP3P1, RP11-231P20.6, AC019178.2, SERPINA13P, CTB-60E11.12, CTD-2183H9.7, PGBDF, AC018880.1, ARF4P3, WFDC5, RP11-944L7.6,
CTD-2224J9.7, CRYGC, IFIT1P1, HAUS1P3, RP11-195F19.5, ZNF169, AQP7P3, MAGEB3, STK31, CELP, CCDC42, CCND2P1, AC006509.4, RP11-1315F8.2, KRT18P29, FAM166AP2, RP11-63P12.2, SKOR1, MTCO2P31, AVP, OR4F21, CH17-53B9.4, FAM231C, RANP7, CPA1,
CDX1, AC009948.7, RP11-364B14.3, RP11-192I24.1, KRT18P15, SMARCE1P2, DRD5P1, BTF3L4P1, RABAC1, RP3-468B3.4, CTD-2299I21.1, PSAPL1, RP3-431A14.4, RP11-72M10.5, RP11-14J7.7, CT47A1, VN1R7P, ST13P6, RP11-598D12.4, AC009303.3, WDR95P, RP11-374I15.1, RP11-326I11.1, OR4K4P, RP11-460B17.1,
CLDN24, ZNF534, DRD5, RP11-549A6.1, FERRY3, CYP2C61P, AKNAD1, MEF2AP1, BTF3L4P4, RP11-244F12.1, TGFBR3L, RPL14P5, ANKRD62, PRDX3P2, TERF1P3, OR52J2P, DIPK1C, AQP7P4, CAMKMT, DYNLL1P4, OTUD7A, SERPINA9, RP11-323K10.1, TVP23BP1, RP11-244E17.1,
OR10G7, PRR23D1, IGLV3-29, KRT84, PRR23D2, RP11-529I21.2, PLA2G2C, RP11-157E21.2, TBC1D3P2, PEX12, POM121L1P, OR5P4P, PPIAP10, RP11-864N7.1, FCHO1, AC007016.3, SLC2A6, RP11-1006G14.5, SETP21, POM121L8P, CTC-463N11.1, GPR32P1, CRP, AC013467.1, FAM90A13,
RP13-565O16.2, GOLGA8T, IPMKP1, UNC119, BRS3, KRTAP5-2, HNRNPA1P43, ELK2AP, OR4A8, CNGA4, RP11-454P7.3, MRTFA, GNPATP, NHLH2, TMA16, OR5K1, RP11-421N10.1, NAA16, HPCAL4, TRBV4-2, MCCD1P1, CLUHP4, FTLP12, AC004066.2, RHO,
RP11-386I14.2, RP11-690I21.1, AANAT, ALK, AC009477.7, HMGB3P10, RP11-1223D19.5, OXT, HSPA8P20, ELK2BP, OSM, RP11-390M11.1, SIDT1, KCNK17, PIK3IP1, CTD-2008P7.6, RP11-382D8.5, PUDPP2, TRBV6-2, RRN3P2, C10orf71, TRIM53BP, OPALIN, RAB1C, OR4D11,
ANGPTL5, RP11-424E7.3, MMP21, EEF1GP4, DHH, OXCT2P1, TRBV6-3, RP11-320N7.1, LRRTM3, RP1-19N1.1, AP000647.3, RP11-266L9.3, DNAH7, GPR84, ELOCP18, TOR2A, HNRNPA1P66, GML, RPS17P13, OR10G4, CT55, SMIM43, LDLRAD2, RPS17P15, U66059.29,
SLCO1A2, AC006033.22, PSG8, AC009945.4, OR52W1, RP5-905H7.7, RNF19BPX, PLK5, BCAP31P2, EBLN1, RP11-793L10.1, NKX3-2, CYP4F3, RP11-350D23.4, P2RX5, POU5F1B, FP325317.1, RP11-140C5.3, CLXN, NAA30, AIPL1, AC092646.1, IL17RA, RP11-567G24.1, SH3RF3,
HIGD2B, ZDHHC15, RP11-64K10.1, PSTPIP1, SLC9C2, GALP, RP11-90H3.1, WNT1, AOX3P, MMP20, MTCO1P11, KLHDC8A, SYS1, EI24P3, STK10, OR4M1, ULK4, RP11-114H7.2, UBE2S, RP11-744D14.1, KIR2DP1, TAS1R1, SH3D19, LAMB4, RP5-878I13.1,
TRIM54, ESRRAP1, SLC25A39P1, CYP26C1, RP11-736N17.11, TRIM43CP, ICE2P2, RPL23AP87, ARSLP1, SP9, RP11-708J19.3, CCDC163, ODAD1, AKAP1, KRTAP10-7, DEFB108E, CHIAP1, FAM90A12, WDR82, GLULP5, RP11-361M10.3, ESRRB, RPL11P5, CCK, OR4A40P
